succinyl-CoA:3-oxo-acid CoA-transferase activity
Gallus gallus, Gene Ontology annotations

Catalysis of the reaction: succinyl-CoA + a 3-oxo acid = succinate + a 3-oxo-acyl-CoA.

Identifier: GO:0008260
Synonyms: 3-oxoacid CoA-transferase activity; Succinyl-CoA:3-ketoacid-CoA transferase
Parent terms: is a CoA-transferase activity
Aspect: molecular function
Evidence codes: IEA electronic annotation

Genes annotated directly (1):
- OXCT1 (3-oxoacid CoA-transferase 1): enables, IEA
